Organism: Homo sapiens
Source: miEAA, miRTarBase mature

microRNAs (1):
hsa-miR-132-3p

microRNA set: KRT6C
